activin binding
Gallus gallus, Gene Ontology annotations

Binding to activin, a dimer of inhibin-beta subunits.

Identifier: GO:0048185
Parent terms: is a protein-containing complex binding
Aspect: molecular function
Evidence codes: IBA biological aspect of ancestor; IDA direct assay; IEA electronic annotation; IMP mutant phenotype; ISA sequence alignment; NAS non-traceable author statement; TAS traceable author statement

Genes annotated directly (8):
- ACVR1B (activin A receptor type 1B): contributes to, IEA | enables, IBA; IEA
- ACVR2A (activin A receptor type 2A): enables, IDA PMID:7589799; IMP PMID:7589799; IBA
- ACVR2B (activin A receptor type 2B): enables, IDA PMID:7589799; IMP PMID:7589799; IBA
- ATVR1 (serine/threonine-protein kinase receptor): enables, TAS PMID:12968668; IEA; ISA PMID:10885742
- FST (follistatin): enables, NAS PMID:7576634; IBA; IEA
- FSTL3 (follistatin like 3): enables, IBA
- TGFBR2 (transforming growth factor beta receptor 2): enables, IBA
- TGFBR2L (transforming growth factor beta receptor 2 like): enables, IBA
